positive regulation of 1-phosphatidyl-1D-myo-inositol 4,5-bisphosphate biosynthetic process
Sus scrofa, Gene Ontology annotations

Any process that activates or increases the frequency, rate or extent of 1-phosphatidyl-1D-myo-inositol 4,5-bisphosphate biosynthetic process.

Identifier: GO:1902648
Synonyms: positive regulation of 1-phosphatidyl-1D-myo-inositol 4,5-bisphosphate anabolism; positive regulation of 1-phosphatidyl-1D-myo-inositol 4,5-bisphosphate biosynthesis; positive regulation of 1-phosphatidyl-1D-myo-inositol 4,5-bisphosphate formation; positive regulation of 1-phosphatidyl-1D-myo-inositol 4,5-bisphosphate synthesis; up regulation of 1-phosphatidyl-1D-myo-inositol 4,5-bisphosphate anabolism; up regulation of 1-phosphatidyl-1D-myo-inositol 4,5-bisphosphate biosynthesis
Parent terms: is a positive regulation of phospholipid biosynthetic process; is a regulation of 1-phosphatidyl-1D-myo-inositol 4,5-bisphosphate biosynthetic process
Regulates: positively regulates 1-phosphatidyl-1D-myo-inositol 4,5-bisphosphate biosynthetic process
Aspect: biological process
Evidence codes: IEA electronic annotation

Genes annotated directly: involved in, IEA (4):
PITPNM1, PITPNM2, PLCH2, DGKH
